camptodactyly-arthropathy-coxa vara-pericarditis syndrome
Homo sapiens, GenCC gene-disease validity submissions

Identifier: MONDO:0008828

Genes (1):
- PRG4 (proteoglycan 4): definitive (autosomal recessive, ClinGen) PMID:10545950 PMID:15719068; definitive (autosomal recessive, Illumina) PMID:10545950 PMID:15719068; strong (autosomal recessive, Labcorp Genetics (formerly Invitae)) PMID:10545950 PMID:15719068; strong (autosomal recessive, PanelApp Australia) PMID:10545950 PMID:29397575; 1 more
